Organism: Caenorhabditis elegans
Source: WormEnrichr library Coexpression Predicted GO Biological Process 2018
Set type: genes predicted for the term from their co-expression with genes already linked to it

Genes (200):
agt-1, apc-11, arch-1, arv-1, arx-5, arx-7, asg-1, atg-3, atp-3, atp-5, B0336.13, blos-1, blos-4, bud-31, C01A2.4, C07H6.2, C14B9.10, C47G2.3, cal-1, cal-2, cex-2, cfim-1, ciao-1, cks-1, cnc-2,
coq-3, cox-17, cox-4, cox-5A, cox-6A, cox-7C, csc-1, csn-5, cuc-1, cup-2, cyn-13, cyn-3, dad-1, ddp-1, did-2, djr-1.1, dlc-1, dlc-3, dph-3, dpy-30, dss-1, emc-6, emr-1, emre-1, F13D11.3,
F26D11.1, F29A7.6, F35H10.5, F37F2.2, F40A3.3, F44E2.6, F45H10.2, F49C12.11, F53E10.6, F56B3.11, F58F12.1, fis-2, fkb-2, fndc-1, frg-1, frh-1, gstk-2, gtf-2A2, his-74, hsb-1, ife-2, immp-1, iscu-1, JC8.4, lgg-3,
lin-52, lmtr-2, lsm-1, lsm-4, lsm-5, lsm-6, lsm-7, M02B7.2, mag-1, mrpl-20, mrpl-55, mrps-11, mrps-16, mrps-18A, mrps-24, mtl-2, mxl-2, nape-1, ndab-1, ndua-7, ndub-3, nduf-6, nduv-2, ndx-4, ned-8,
nlp-2, nlp-27, npp-18, nxt-1, otub-1, pas-6, pbs-2, pbs-4, phip-1, pmlr-1, pole-4, popl-4, pph-6, prdx-6, psf-2, pvf-1, R02D3.8, R07E4.3, R12E2.13, rab-19, rab-39, ral-1, ran-4, rbm-22, rbx-1,
repo-1, rheb-1, rib-1, rnf-113, rnf-5, rnp-4, romo-1, rpb-7, rpb-9, rpc-11, rpl-34, rpl-38, rsl-24D1, rsp-4, rsp-5, rsp-6, sdhd-1, serp-1.2, sftb-6, sid-5, smo-1, snb-1, snr-1, snr-2, snr-3,
snr-4, snr-5, snr-6, snrp-3, snu-13, sod-1, sod-4, spcs-2, spp-1, sra-14, syx-4, szy-2, T13F2.2, T27E9.2, tac-1, taf-10, taf-13, timm-23, tin-10, tin-13, tin-9.1, tipn-1, tomm-20, tppp-1, trx-4,
ubc-14, ubc-16, ubc-18, ubc-9, ubl-5, vps-2, vps-28, vps-29, W04C9.2, W09G3.8, Y116A8C.30, Y37D8A.25, Y39B6A.3, Y39B6A.34, Y41E3.8, Y48A6B.3, Y49F6B.9, Y54G2A.18, Y57E12AL.6, Y57G11C.33, Y74C10AL.2, Y82E9BR.3, ZK512.4, ZK973.9, znf-593

Gene list: folic acid-containing compound biosynthetic process (GO:0009396)
